Organism: Homo sapiens
Source: Harmonizome dataset GeneRIF Biological Term Annotations
Set type: biological term
Association: gene-biological term associations from literature-supported statements describing functions of genes
Measurement: association by literature curation

Genes (10):
WT1, LEP, TNF, TCF7L2, DRD2, HTR2A, ATP10A, IRS1, PER2, FTO

Set: weightloss
